Transient neonatal diabetes mellitus
Homo sapiens, Enrichr library DisGeNET

Set type: genes associated with a disease
Resource: https://www.disgenet.org

Genes (13):
- ABCC8 (ATP binding cassette subfamily C member 8)
- CDKN1C (cyclin dependent kinase inhibitor 1C)
- EIF2AK3 (eukaryotic translation initiation factor 2 alpha kinase 3)
- HYMAI (hydatidiform mole associated and imprinted)
- INS (insulin)
- KCNA3 (potassium voltage-gated channel subfamily A member 3)
- KCNJ11 (potassium inwardly rectifying channel subfamily J member 11)
- KCNQ1OT1 (KCNQ1 opposite strand/antisense transcript 1)
- PLAGL1 (PLAG1 like zinc finger 1)
- SLC2A2 (solute carrier family 2 member 2)
- TNDM (diabetes mellitus, transient neonatal)
- ZACN (zinc activated ion channel)
- ZFP57 (ZFP57 zinc finger protein)
